# Immature Granule Cells (DG), Hippocampus

Organism: Homo sapiens
Source: ScType database
Tissue: Hippocampus

Expressed markers (17):
ARSJ C1QL3 CENPA GM20687 GSG1L KCNK1 NEUROD1 NTF3 PCP4 PROX1 PRTG RFX3 SEMA5A SOX11 STXBP6 SV2C ZFHX2OS
